type I interferon binding (GO:0019962)
Homo sapiens, miEAA, GO Annotations indirect mature

microRNAs (58):
hsa-miR-302f hsa-miR-3190-5p hsa-miR-660-3p hsa-miR-6890-3p hsa-miR-3652 hsa-miR-190a-3p hsa-miR-6086 hsa-miR-6832-5p hsa-miR-6890-5p hsa-miR-411-5p hsa-miR-3976 hsa-miR-3121-3p hsa-miR-4716-5p hsa-miR-17-5p hsa-miR-5011-5p hsa-miR-6499-3p hsa-miR-6516-5p hsa-miR-4755-3p hsa-miR-455-3p hsa-miR-377-5p hsa-miR-193b-5p hsa-miR-519d-3p hsa-miR-106b-5p hsa-miR-1303 hsa-miR-98-5p
hsa-miR-1247-3p hsa-miR-4781-3p hsa-miR-4772-3p hsa-miR-618 hsa-miR-219b-3p hsa-miR-4537 hsa-miR-1277-5p hsa-miR-20b-5p hsa-miR-7704 hsa-miR-29a-3p hsa-miR-3123 hsa-miR-3919 hsa-miR-197-3p hsa-miR-4430 hsa-miR-1304-3p hsa-miR-615-5p hsa-miR-4435 hsa-miR-1266-3p hsa-miR-6083 hsa-miR-410-3p hsa-miR-6820-5p hsa-miR-93-5p hsa-miR-3187-3p hsa-miR-498-5p hsa-miR-548s
hsa-miR-483-5p hsa-miR-20a-5p hsa-miR-3922-3p hsa-miR-381-5p hsa-miR-588 hsa-miR-3176 hsa-miR-1306-5p hsa-miR-4701-5p
